Organism: Schizosaccharomyces pombe
Source: Gene Ontology annotations
Aspect: biological process
Evidence codes: IBA biological aspect of ancestor

Genes annotated directly (1):
- isn1 (IMP 5'-nucleotidase): involved in, IBA

GO term: IMP catabolic process
The chemical reactions and pathways resulting in the breakdown of IMP, inosine monophosphate.
Identifier: GO:0006204
Synonyms: IMP breakdown; IMP catabolism; IMP degradation
Parent terms: is a purine ribonucleotide catabolic process; is a purine ribonucleoside monophosphate catabolic process; is a IMP metabolic process
